GO term: vitamin B6 biosynthetic process
Species: Saccharomyces cerevisiae S288C
Database: Gene Ontology annotations
Description: The chemical reactions and pathways resulting in the formation of any of the vitamin B6 compounds; pyridoxal, pyridoxamine and pyridoxine and the active form, pyridoxal phosphate.
Identifier: GO:0042819
Synonyms: vitamin B6 anabolism; vitamin B6 biosynthesis; vitamin B6 formation; vitamin B6 synthesis
Parent terms: is a water-soluble vitamin biosynthetic process; is a vitamin B6 metabolic process; is a pyridine-containing compound biosynthetic process
Child terms with annotated genes: pyridoxine biosynthetic process (6); pyridoxal 5'-phosphate biosynthetic process (10)
Aspect: biological process
Evidence codes: IEA electronic annotation; IGI genetic interaction; IMP mutant phenotype

Genes annotated directly (6):
- SNO1 (putative pyridoxal 5'-phosphate synthase): involved in, IMP PMID:12271461; IEA
- SNO2 (putative pyridoxal 5'-phosphate synthase): involved in, IEA
- SNO3 (putative pyridoxal 5'-phosphate synthase): involved in, IEA
- SNZ1 (pyridoxine biosynthesis protein SNZ1): involved in, IMP PMID:12271461; IEA
- SNZ2 (pyridoxine biosynthesis protein SNZ2): involved in, IGI with SNZ1 PMID:12271461; IEA
- SNZ3 (pyridoxine biosynthesis protein SNZ3): involved in, IEA

Further genes annotated to more specific terms (5):
- PDX3 (pyridoxamine-phosphate oxidase PDX3)
- BUD17 (putative pyridoxal kinase BUD17)
- YGR017W (uncharacterized protein)
- RKI1 (ribose-5-phosphate isomerase RKI1)
- BUD16 (putative pyridoxal kinase BUD16)
